# Increased fecal coproporphyrin III:coproporphyrin I ratio

Organism: Homo sapiens
Source: Human Phenotype Ontology gene annotations

Abnormal relative increase in the amount of fecal coproporphyrin III as compared to coproporphyrin I in the feces.

Genes with this phenotype in their diseases (1):
- CPOX (coproporphyrinogen oxidase): hereditary coproporphyria (OMIM:121300)

Identifier: HP:0034471
Synonyms: Coproporphyrin isomer III/I ratio high in stool; Increased faecal CIII:CI ratio; Increased fecal CIII:CI ratio
Parent terms: is a Abnormal stool composition
